phagophore assembly site
Rattus norvegicus, Gene Ontology annotations

Punctate structures proximal to the endoplasmic reticulum which are the sites where the Atg machinery assembles upon autophagy induction.

Identifier: GO:0000407
Synonyms: PAS
Parent terms: is a cellular anatomical structure; part of cytoplasm
Child terms with annotated genes: phagophore assembly site membrane (21)
Aspect: cellular component
Evidence codes: IBA biological aspect of ancestor; IEA electronic annotation; ISO sequence orthology; ISS sequence or structural similarity

Genes annotated directly (10):
- Atg101 (autophagy related 101): is active in, IBA | located in, ISS; IEA; ISO
- Atg13 (autophagy related 13): is active in, IBA | located in, IEA; ISO
- Atg14 (autophagy related 14): is active in, IEA; ISO
- Atg7 (autophagy related 7): is active in, IBA; ISO | located in, IEA
- Atg9a (autophagy related 9A): is active in, IBA | located in, ISO
- Nbr1 (NBR1, autophagy cargo receptor): located in, ISO
- Rb1cc1 (RB1-inducible coiled-coil 1): is active in, ISO | located in, IEA; ISO
- Stx12 (syntaxin 12): located in, ISO
- Ulk1 (unc-51 like autophagy activating kinase 1): is active in, IBA | located in, ISO
- Vmp1 (vacuole membrane protein 1): located in, ISO

Genes annotated directly: is active in, IBA (10):
Becn2, Ulk3, Atg3, Pik3c3, Becn1, Ulk2, Snx7, Atg2a, Atg9b, Atg2b

Genes annotated directly: located in, IEA; ISO (5):
Wipi2 Zfyve1 Wdr45b Bcas3 Wipi1

Genes annotated directly: located in, ISS; IEA; ISO (4):
Tax1bp1, Sqstm1, Wdr45, Phaf1

Further genes annotated to more specific terms (8):
- Rab33b (RAB33B, member RAS oncogene family)
- Rab1b (RAB1B, member RAS oncogene family)
- Atg16l2 (autophagy related 16-like 2)
- Rab7a (RAB7A, member RAS oncogene family)
- Atg5 (autophagy related 5)
- Atg12 (autophagy related 12)
- Atg16l1 (autophagy related 16-like 1)
- Stbd1 (starch binding domain 1)
